# neutrophil extracellular trap formation

Organism: Mus musculus
Source: Gene Ontology annotations
Aspect: biological process
Evidence codes: IDA direct assay; IEA electronic annotation; IMP mutant phenotype; ISO sequence orthology; ISS sequence or structural similarity

The aggregation, arrangement and bonding together of a set of components to form a neutrophil extracellular trap, a network of extracellular fibers primarily composed of DNA from neutrophils, which bind and neutralizes pathogens.

Genes annotated directly (4):
- Adamts13 (ADAM metallopeptidase with thrombospondin type 1 motif 13): involved in, ISO; IEA
- Elane (elastase, neutrophil expressed): involved in, IMP PMID:20974816; IMP PMID:32045782; ISS; IEA; 1 more
- Mpo (myeloperoxidase): involved in, IEA; ISO
- Padi4 (peptidyl arginine deiminase, type IV): involved in, IDA PMID:25622091; IDA PMID:32170015; IEA; ISO

Identifier: GO:0140645
Parent terms: is a cellular component assembly
